GO term: regulation of DNA damage response, signal transduction by p53 class mediator
Species: Mus musculus
Database: Gene Ontology annotations
Description: Any process that modulates the frequency, rate or extent of the cascade of processes induced by the cell cycle regulator phosphoprotein p53, or an equivalent protein, in response to the detection of DNA damage.
Identifier: GO:0043516
Synonyms: regulation of p53 induced by DNA damage response
Parent terms: is a regulation of cellular response to stress; is a regulation of signal transduction by p53 class mediator
Regulates: regulates DNA damage response, signal transduction by p53 class mediator
Child terms with annotated genes: positive regulation of DNA damage response, signal transduction by p53 class mediator (14); negative regulation of DNA damage response, signal transduction by p53 class mediator (17)
Aspect: biological process
Evidence codes: IEA electronic annotation; IGI genetic interaction; IMP mutant phenotype; ISO sequence orthology; ISS sequence or structural similarity

Genes annotated directly (7):
- Cops3 (COP9 signalosome subunit 3): involved in, IEA; ISO
- Kmt5a (lysine methyltransferase 5A): involved in, ISS; ISO
- Npm1 (nucleophosmin 1): acts upstream of or within, IGI with Trp53 (regulates DNA damage response, signal transduction by p53 class mediator) PMID:16199867
- Smyd2 (SET and MYND domain containing 2): involved in, ISS; IEA; ISO
- Sox4 (SRY (sex determining region Y)-box 4): involved in, IEA
- Trp53 (transformation related protein 53): acts upstream of or within, IGI with Zmpste24 PMID:21522133
- Zmpste24 (zinc metallopeptidase, STE24): acts upstream of or within, IMP PMID:16079796; IGI with Trp53 PMID:21522133

Further genes annotated to more specific terms (31):
Hic1, Snai1, Senp2, Atr, Cdkn2a, Cd44, Snai2, Marchf7, Pttg1ip, Spred2, Psmd10, Pmaip1, Pla2r1, Dyrk1a, Kdm1a, Ing4, Pcbp4, Spred1, Yju2, Sirt1, Twist1, Ddx5, Atm, Mdm2, Znhit1,
Eef1e1, Ankrd1, Dyrk3, Cd74, Mif, Zfp385a
